Organism: Mus musculus
Source: DIANA-TarBase v9

Targets supported by HITS-CLIP (552):
Mmut, Sel1l, Cps1, Tmem120b, Phf12, Tardbp, Ncoa3, Rnpep, Rasgef1b, Ppp1r12b, Nmt1, Scara5, Ino80e, Rnf11, Zfand6, Cnot8, Gtpbp4, Trpc4ap, Prpf40a, Dck, Diaph1, Map3k1, Ylpm1, Sdad1, Senp6,
Cnpy2, Usp38, Man1a, Ldha, Xpo5, Cyp2c29, Cpeb3, Ddi2, Atp1a2, Otc, Inppl1, Pcnx4, Xpa, Zbtb20, Tmf1, Nfe2l2, Smyd2, Nktr, Selenoi, Ubxn4, Ptprj, Sult1d1, Cyp2c23, Atp1a1, Tnpo3,
C1galt1, Znrf2, Xtbd1, Sirpa, Arid5b, Phax, Iqgap1, Rora, Ttc27, Dnajc5, Herpud1, Calu, Taf2, Snx9, B4galt1, Lrp6, Myh9, Elp5, Cope, Hnrnpu, Litaf, Ppm1h, Nckap1, Tfec, Dhx36,
Rock2, Smc2, Sptbn1, Asb8, Jak1, Gtf3c2, Clip1, Ctsd, Fech, Vmp1, Vps18, Hsp90aa1, C030006K11Rik, Tbcb, Ube4a, Hmox1, Frmd5, Plekhm1, Trp53bp1, H2-D1, Mmachc, Zfp638, Asns, Dock5, Tob1,
Chic2, Cldn2, Cd72, Caprin1, Ash1l, Afg3l2, Ext1, Cep350, Skil, Ccny, Rab3gap2, Sema6d, Rnf216, Tkt, Ugt3a1, Tcf7l2, Cltc, Hc, Anp32b, Clic1, H2bc8, Itih3, Lcp1, Hbegf, Samd4b,
Kmt2d, Nrp2, Crk, Hal, Dhx32, Prpf8, Aldh2, Mtmr3, Rab11a, Elp1, Gna13, Ep400, Peak1, Glmn, Rwdd2b, Hdac3, Tgfbi, Kdm7a, Xpo7, Ascc3, Myo18a, Bmp2k, Prodh2, Tet3, Dmxl1,
Ap3s2, Mrpl13, Prkaca, Clint1, Fcho2, Dop1a, Zfp646, Tasor, Rarres2, Enc1, Ddrgk1, Dync1li2, Tgm2, 2310061I04Rik, Dnajc13, Cept1, Ccdc88a, Mink1, Zkscan1, Hdlbp, Rnft1, Syne2, G3bp2, Fn1, Pcnx1,
Map2k5, Gbf1, Acsl4, Lima1, Lpin2, Btg2, Gpatch2l, Hmgcs1, Slc36a1, Ywhae, Hnrnpul2, Lrp1, Mtmr6, Ubr3, Cep170, Fhod3, Pxn, Fbxo40, Wdr26, Rbms1, Ugcg, Lat2, Gripap1, Ap2a2, Prune2,
Erlin2, Raf1, Arrdc3, Fto, Hsp90ab1, Rbl1, Ddx6, Hipk3, Cdr2, Eif2b4, Osbpl8, Rnf123, Sipa1l3, Ppp1r3a, Tcerg1, Phf3, Klhl15, Parp4, Nup133, Paics, Irf2bpl, Suz12, Mib1, Cpsf1, Stim2,
Svil, Gas2l3, Ptk2b, Zfp280d, Fth1, Rmdn2, Atp1b1, Rap2a, Cnot4, Hook1, Pdzrn3, Azin1, Itih1, Mysm1, Hmbs, Kif20b, Rnf114, Cdc27, Mug1, Rnf213, Actb, Cgn, Kmo, Abhd2, Smarcb1,
Mtrex, Ttn, Marchf8, Cggbp1, Kif13b, Dock8, Dcn, Vps13d, Mapk14, Spast, Mmd, Slc10a1, Gnaq, Eef2, Oxsm, Rapgef2, Plcxd2, Rbm27, Pde4dip, Atp5f1a, Ubr4, Ets2, Abca6, Hook3, Id3,
Wapl, Trpm7, Nfic, Brap, Pcx, Fbxo8, Fabp1, Tnrc6c, Egr1, Pten, Bod1l, Spred1, Specc1l, Eif4g1, Yars1, Lsm14a, Ahrr, Tpp2, Atg12, Kcnd2, Vcpip1, Gna12, Zfand3, Ghitm, Stxbp1,
Ube2g1, Sin3b, Srr, Pnisr, Chrac1, Xpr1, Rpa1, Csnk2b, Ric1, Pcdh1, Myo1b, Dbt, Dync1h1, Tln1, Cers2, Usp9x, Khk, Brd2, Luzp1, Oxa1l, Asf1a, Bmper, Gstt1, Fndc3b, Cyp2j5,
Etfa, Supt16, Trip11, Cyfip1, Tor1aip2, Scaf11, Fbxl3, Pcmtd1, Myo10, Plcb4, Prrc2c, Dusp11, Kmt2b, Phlpp1, Casp8, Plagl2, Hsdl2, Elovl5, Ppara, Atp1b3, Lmbr1l, Pdhb, Gapvd1, Slc38a4, Noazfp,
Map2k1, Snrpd1, Rev3l, Psmb2, Sdhc, Phf2, Pgm1, Ndufaf5, Gphn, Dlc1, Larp4b, Cbr4, Slc31a1, Cry1, Klf7, Helz, Huwe1, Acbd5, Naa50, C3, Mia2, Capza2, Actn4, Xylb, Zranb1,
Etv3, Lgals9, Parg, Rap1b, Ankrd17, Hif1a, Stard10, Ptprd, Ccdc73, Vac14, Aqp9, Sf3b1, Cdk6, Ap3m1, Clec12a, Qdpr, Pitpna, Dhx9, Hacl1, Igf1, Nt5c2, Nfya, Ctsc, Acsm3, Prox1,
Rab40c, Cd82, Anxa5, Nap1l4, Atp6v1b2, Arid4b, Elovl2, Runx1t1, Apob, Snrpb, Chmp6, Uxs1, Ssh2, Ipo7, Pja2, Abcb11, Dpp3, Elmo1, Xpnpep1, Spag7, Mbnl1, Acadvl, Ubap2, Sars1, Naa15,
Prkcb, Rb1cc1, Exoc2, Naa30, Setd2, Ccnt2, Pigc, Ep300, Otulinl, Brwd1, C1qb, Dst, Cttnbp2nl, Usp15, Arpc1b, Gfra1, Flnc, Cenpb, Zbtb26, Ggnbp2, Rabl6, Rcl1, Clu, Son, Pphln1,
Sh3gl1, Edem1, Nipbl, Ndufv1, Amfr, Rxrb, Tmod1, Nceh1, Tmed7, Sqstm1, Zfyve26, Snd1, Arnt, Tmcc1, Sap18b, Gsr, Slc5a3, Mrps30, Zmym4, Dnajb14, Creb5, Zdhhc9, Nol4l, Tpcn1, Arpc4,
Ppp1r3c, Scpep1, B4galt5, Abca1, Cmtm8, Bag3, Cyp3a11, Rplp0, Gk, Thsd7a, Ppfia1, Pstk, Fzr1, Tob2, Notch4, Csnk1a1, Vamp3, Preb, Gnai2, Ireb2, Prep, Plxnb2, Rxrg, Fchsd2, Ano10,
Pank1, Arhgap18, Gm49711, Alas1, Cyth2, Rrn3, Macf1, Fkbp4, Tns3, Lonp2, Vamp8, Trim59, Sfmbt1, Exosc10, Mindy3, Calcoco1, Psma1, Rdx, Clta, Iqgap2, Dcun1d5, Srpk1, Fgg, Igbp1, Arhgef10l,
Fam117b, Psmc2, Manf, Ccpg1, Rnh1, Xdh, Abcc2, Ets1, Zcchc17, Ppt2, Actr10, Snx29, Gstm2, Krit1, Abr, Dhdh, Arhgap1, Erbin, Erbb3, Srebf2, Napa, Tat, Mtss1, Stard3, Serpina1b,
Rab10, Fbxw11

Targets supported by qCLASH (1):
- Vmn1r191 (vomeronasal 1 receptor 191)

microRNA: mmu-miR-22-5p
